Organism: Caenorhabditis elegans
Source: WormEnrichr library GO Biological Process GeneRIF Predicted zscore
Set type: genes predicted for the term from their co-expression with genes already linked to it

Genes (200):
aakg-1 aat-5 abts-3 ace-2 acr-5 acy-3 akap-1 aldo-1 ampd-1 atgp-1 azin-1 C26D10.6 C34B4.2 C34F6.10 C44H9.5 camt-1 catp-7 ccch-1 cdh-1 cebp-1 ceh-18 cest-26 ckr-2 cpna-1 crim-1
daf-4 daf-5 dapk-1 deb-1 dgk-5 DH11.5 dkf-2 dlk-1 dmsr-1 dmsr-8 dnbp-1 drh-2 dyn-1 eat-6 egl-10 egl-19 egl-4 egl-8 emb-8 ets-4 F21D12.3 F23B12.4 F26A3.4 F28C1.3 F32B5.6
F32B5.7 F37A8.5 F46G10.2 F59E12.6 fbxl-1 gap-1 gbb-1 gei-1 gfrl-1 glb-24 glt-4 gon-2 gpcp-1 H10E21.5 hda-4 hif-1 hir-1 hlh-11 hlh-30 ida-1 ifb-2 igeg-1 ilcr-1 jph-1 K02A6.3
K02D10.1 K02F3.2 K09E9.4 kcc-2 kcnl-1 kin-1 kin-2 klf-1 klp-4 lec-3 let-756 lev-10 lfe-2 lgc-31 lim-9 lin-14 lin-18 lin-2 lin-59 madf-9 mak-1 maph-1.1 mbl-1 mca-3 mef-2
mgl-2 mml-1 mnk-1 mpz-1 mrp-1 mrp-2 ncr-1 ncs-2 ncx-2 ndnf-1 nep-11 nep-2 nhl-1 nhr-45 nhr-5 nhr-88 nhx-8 nkb-1 nlp-14 npr-14 nrx-1 olrn-1 par-1 pat-12 pck-1
pde-1 pde-2 pde-3 pde-4 pde-6 pdfr-1 pes-7 pitp-1 pkg-2 plc-1 pod-2 pqn-48 prk-1 ptl-1 pxl-1 R06C1.6 R11F4.1 rbf-1 rgs-4 rig-6 rpi-2 rpy-1 rskn-2 saeg-1 sea-2
seb-3 sipa-1 slo-2 sma-9 snf-3 srr-4 T01E8.1 T04C9.1 T07F12.4 T12A7.2 T12D8.9 T13H5.1 T27F6.8 tat-2 tax-6 tbc-14 tent-5 toe-4 tom-1 tpa-1 tps-2 trk-1 tub-2 unc-103 unc-11
unc-13 unc-14 unc-16 unc-2 unc-49 unc-53 unc-7 unc-73 unc-9 unk-1 vhp-1 xbx-5 Y105C5A.15 Y17G7B.21 Y54G2A.26 Y70G10A.3 Y71G10AR.4 Y92H12A.2 ZC239.6 zfh-2 ZK121.2 ZK131.11 ZK470.2 zoo-1 zyx-1

Gene list: exogenous drug catabolic process (GO:0042738)
